Organism: Homo sapiens
Source: miEAA, NPInter precursor

microRNAs (3):
hsa-mir-148a hsa-mir-150 hsa-mir-148b

microRNA set: RP13-895J2.7
